GO0045600 positive regulation of fat cell differentiation
Rattus norvegicus, miEAA, miRWalk GO mature

microRNAs (3):
rno-miR-320-3p rno-miR-206-3p rno-miR-1-3p
